GO term: NAD+-protein-serine ADP-ribosyltransferase activity
Species: Canis lupus familiaris
Database: Gene Ontology annotations
Description: Catalysis of the reaction: L-seryl-[protein] + NAD+ = H+ + nicotinamide + O-(ADP-D-ribosyl)-L-seryl-[protein].
Identifier: GO:0140805
Parent terms: is a NAD+-protein mono-ADP-ribosyltransferase activity
Child terms with annotated genes: NAD+-histone H2BS6 serine ADP-ribosyltransferase activity (1); NAD+-histone H3S10 serine ADP-ribosyltransferase activity (1)
Aspect: molecular function
Evidence codes: IEA electronic annotation

Genes annotated directly (1):
- PARP1 (poly(ADP-ribose) polymerase 1): enables, IEA
